Compound: (S)-ART0380
Species: Homo sapiens
Database: Probes & Drugs

Targets (5):
- ATR (ATR checkpoint kinase): cellular pActivity 6.8
- ATRIP (ATR interacting protein): cellular pActivity 6.8
- CD274 (CD274 molecule): cellular pActivity 6.8
- CHEK1 (checkpoint kinase 1): biochemical pActivity 6.72
- PDCD1 (programmed cell death 1): cellular pActivity 6.8
